# Constitutive Signaling by NOTCH1 HD Domain Mutants

Organism: Homo sapiens
Source: Harmonizome dataset Reactome Pathways
Set type: pathway
Association: protein-pathway associations from curated pathways
Measurement: association by literature curation

Genes (15):
- ADAM10 (ADAM metallopeptidase domain 10)
- ADAM17 (ADAM metallopeptidase domain 17)
- DLL1 (delta like canonical Notch ligand 1)
- DLL4 (delta like canonical Notch ligand 4)
- JAG1 (jagged canonical Notch ligand 1)
- JAG2 (jagged canonical Notch ligand 2)
- MIB1 (MIB E3 ubiquitin protein ligase 1)
- MIB2 (MIB E3 ubiquitin protein ligase 2)
- NEURL1 (neuralized E3 ubiquitin protein ligase 1)
- NEURL1B (neuralized E3 ubiquitin protein ligase 1B)
- NOTCH1 (notch receptor 1)
- RPS27A (ribosomal protein S27a)
- UBA52 (ubiquitin A-52 residue ribosomal protein fusion product 1)
- UBB (ubiquitin B)
- UBC (ubiquitin C)

Link: http://www.reactome.org/PathwayBrowser/#/R-HSA-2691232
